Relations of Homo sapiens NTRK2 in MSigDB transcription factor motif sets, through Pathway Commons

NTRK2 has its expression controlled by ATF1; ATF6; BPTF; CEBPG; CREB1; DDIT3; E4F1; FOXO4; GCM1; HOXA4; JUN; MAZ; MYOD1; PAX2; PAX4; PITX2; TCF3; VDR; ZBTB18.